Organism: Macaca mulatta
Source: Gene Ontology annotations
Aspect: biological process
Evidence codes: IEA electronic annotation

Genes annotated directly (1):
- CLIP3 (CAP-Gly domain containing linker protein 3): involved in, IEA

Further genes annotated to more specific terms (46):
- A0A1D5QK65
- A0A5F8A6J7
- ANK3 (ankyrin 3)
- ANKLE2 (ankyrin repeat and LEM domain containing 2)
- ANXA2 (annexin A2)
- ARFGAP3 (ADP ribosylation factor GTPase activating protein 3)
- BROX (BRO1 domain and CAAX motif containing)
- CAV1 (caveolin 1)
- CAV2 (caveolin 2)
- CAV3 (caveolin 3)
- CDH2 (cadherin 2)
- CHMP1B (charged multivesicular body protein 1B)
- CHMP2A (charged multivesicular body protein 2A)
- CHMP2B (charged multivesicular body protein 2B)
- CHMP3 (charged multivesicular body protein 3)
- CHMP4A (charged multivesicular body protein 4A)
- CHMP4B (charged multivesicular body protein 4B)
- CHMP4C (charged multivesicular body protein 4C)
- CHMP5 (charged multivesicular body protein 5)
- CHMP6 (charged multivesicular body protein 6)
- CHMP7 (charged multivesicular body protein 7)
- DMKN (dermokine)
- EMP2
- FLOT1 (flotillin 1)
- HDAC3 (histone deacetylase 3)
- ILK (integrin linked kinase)
- LEMD2 (LEM domain nuclear envelope protein 2)
- LEMD3 (LEM domain containing 3)
- LRCH4 (leucine rich repeats and calponin homology domain containing 4)
- LRP4 (LDL receptor related protein 4)
- MAFB (MAF bZIP transcription factor B)
- NLGN1 (neuroligin 1)
- NLGN2 (neuroligin 2)
- NLGN3 (neuroligin 3)
- NLGN4X (neuroligin 4 X-linked)
- PACSIN2 (protein kinase C and casein kinase substrate in neurons 2)
- PEX16
- REEP4 (receptor accessory protein 4)
- RFTN1 (raftlin, lipid raft linker 1)
- SPAST (spastin)
- SPTBN1 (spectrin beta, non-erythrocytic 1)
- STX2 (syntaxin 2)
- TLCD1 (TLC domain containing 1)
- TLCD2 (TLC domain containing 2)
- TM9SF1 (transmembrane 9 superfamily member 1)
- UGCG (UDP-glucose ceramide glucosyltransferase)

GO term: membrane biogenesis
A cellular process that results in the biosynthesis of constituent macromolecules, assembly, and arrangement of constituent parts of a membrane.
Identifier: GO:0044091
Parent terms: is a cellular component biogenesis
Child terms with annotated genes: peroxisome membrane biogenesis (1); membrane assembly (45)
